Organism: Schizosaccharomyces pombe
Source: PomBase single-locus phenotype annotations

Genes whose perturbation gives this phenotype (5):
- atg1 (autophagy serine/threonine protein kinase Atg1): atg1-m14 (partial_amino_acid_deletion, Not assayed or wild type, microscopy) PMID:26696398
- mat2-Pi (silenced P-specific polypeptide Pi): mei1-B102 (unknown, Not assayed or wild type, microscopy) PMID:10855500
- atg14 (protein Atg14): atg14-22 (partial_amino_acid_deletion, Not assayed or wild type, microscopy) PMID:26696398
- atg7 (activating enzyme Atg7p): atg7-m1 (partial_amino_acid_deletion, Not assayed or wild type, microscopy) PMID:26696398
- mip1 (WD repeat-containing protein): mip1-15 (partial_amino_acid_deletion, Overexpression, Flow cytometry data) PMID:10648609

Further genes annotated to more specific terms (8):
mei3, cdt2, spo6, mei2, spo4, top2, mes1, mei4

Phenotype: abnormally arrested meiotic cell cycle
A cellular process phenotype in which progression through the meiotic cell cycle is arrested under conditions where arrest does not normally occur.
Identifier: FYPO:0002224
Parent terms: is a abnormal meiotic cell cycle; is a abnormally arrested cell cycle progression
Child terms with annotated genes: abnormally arrested meiosis (6); abnormal cell cycle arrest in meiosis II (3); abnormal cell cycle arrest in meiotic interphase before premeiotic DNA replication (1)
